adult antennal lobe projection neuron VA1v adPN
Drosophila melanogaster, FlyBase phenotype annotations (phenotypic class, or the anatomical structure affected)

Adult uniglomerular antennal lobe projection neuron that has dendrites that mainly innervate the antennal lobe glomerulus VA1 ventral compartment and is the twelfth cell type to develop from neuroblast ALad1 during the larval stage (Yu et al., 2010). Its axon innervates the mushroom body calyx and the ventral half of the lateral horn (Marin et al., 2002). It is a fruitless aDT-a neuron (Cachero et al., 2010; Ito et al., 2013). There are around 4-5 of these per hemisphere, they fasciculate with the medial antennal lobe tract and they are cholinergic (Yu et al., 2010; Bates et al., 2020).

Identifier: FBbt:00067361
Synonyms: adult antennal lobe projection neuron VA1lm adPN; VA1lm adPN; VA1v adPN; VA1v mPN1; VA1v_adPN
Parent terms: is a secondary neuron; is a medial antennal lobe tract projection neuron 1; is a adult antennal lobe projection neuron VA1v; is a adult cholinergic neuron; is a adult uniglomerular antennal lobe projection neuron adPN; is a adult fruitless aDT-a neuron

Genes whose perturbation gives this phenotype (3):
- acj6 (abnormal chemosensory jump 6): acj6<6> (somatic clone) PMID:17276922
- ems (empty spiracles): ems<3> (somatic clone) PMID:18550709
- tup (tailup): tup<isl-1> (somatic clone) PMID:17276922; tup<1> PMID:17276922
